Syntrophotalea carbinolica DSM 2380: curated Gene Ontology annotations
Source: UniProt-GOA
Evidence codes: ISS sequence or structural similarity

deoxyribonucleoside monophosphate catabolic process (biological process, GO:0009159)
- Pcar_0779 (Putative 2'-deoxynucleoside 5'-phosphate N-hydrolase 1): involved in, ISS

5-hydroxymethyl-dUMP N-hydrolase activity (molecular function, GO:0070694)
- Pcar_0779: enables, ISS
